Relations of Homo sapiens FRRS1L in curated interaction databases, through Pathway Commons

FRRS1L interacts with SMAD2 (BIND) [PMID 15761153]; SMAD3 (BIND) [PMID 15761153]; SMURF1 (BIND) [PMID 15761153]; TBRG4 (IntAct/BioGRID) [PMID 28514442, 33961781].